Relations of Homo sapiens YWHAH in curated interaction databases, through Pathway Commons (part 2 of 2)

YWHAH interacts with MTMR12 (IntAct/BioGRID) [PMID 36931259]; MTMR3 (IntAct/BioGRID) [PMID 28514442, 33961781, 35271311]; MTMR4 (IntAct/BioGRID) [PMID 25659891, 27432908, 28514442, 33961781, 36931259]; MTOR (IntAct/BioGRID) [PMID 35271311, 36931259]; MTREX (IntAct/BioGRID) [PMID 36931259]; MTSS2 (IntAct/BioGRID) [PMID 36931259]; MTUS1 (IntAct/BioGRID) [PMID 36931259]; MYBBP1A (HPRD) [PMID 14676191]; MYC (BIND) [PMID 12808131]; MYCBP (IntAct/BioGRID) [PMID 36931259]; MYCBP2 (IntAct/BioGRID) [PMID 26496610, 28514442, 33961781, 35271311, 36931259]; MYH11 (BioGRID) [PMID 35271311]; MYO1E (BioGRID) [PMID 22863883]; MYO9A (IntAct/BioGRID) [PMID 36931259]; N4BP3 (IntAct/BioGRID) [PMID 28514442, 33961781, 36931259]; NAA10 (IntAct/BioGRID) [PMID 36931259]; NADK (IntAct/BioGRID) [PMID 17979178, 28514442, 33961781, 35271311, 36931259]; NAV1 (IntAct/BioGRID) [PMID 28514442, 33961781, 35271311, 36931259]; NAV2 (IntAct/BioGRID) [PMID 36931259]; NCAM2 (IntAct) [PMID 35914814]; NCKAP1 (IntAct/BioGRID) [PMID 28514442, 33961781, 35271311, 35831314, 36931259]; NCKAP5L (IntAct/BioGRID) [PMID 36931259]; NCKIPSD (IntAct/BioGRID) [PMID 36931259]; NCOA1 (HPRD) [PMID 11266503]; NCOA2 (HPRD) [PMID 11266503].
YWHAH interacts with NCOA3 (HPRD) [PMID 11266503]; NCOA6 (IntAct/BioGRID) [PMID 36931259]; NCOA7 (IntAct/BioGRID) [PMID 36931259]; NDE1 (BioGRID) [PMID 35271311]; NDRG1 (IntAct/BioGRID) [PMID 28514442, 33961781, 36931259]; NECTIN2 (IntAct/BioGRID) [PMID 36931259]; NEDD4 (IntAct/BioGRID) [PMID 24981860]; NEDD4L (IntAct/BioGRID) [PMID 15677482, 16716084, 28514442, 33961781, 34294877, 36931259]; NEDD8 (IntAct) [PMID 18274552]; NEK1 (BIND/IntAct/BioGRID/HPRD) [PMID 14690447, 28514442, 33961781, 35271311, 36931259]; NELFB (IntAct/BioGRID) [PMID 36931259]; NELFCD (IntAct/BioGRID) [PMID 36931259]; NELFE (IntAct/BioGRID) [PMID 36931259]; NES (IntAct/BioGRID) [PMID 36931259]; NET1 (IntAct/BioGRID) [PMID 36931259]; NF1 (IntAct/BioGRID) [PMID 14741381, 28514442, 33961781, 36931259]; NFATC3 (IntAct/BioGRID) [PMID 36931259]; NHS (IntAct/BioGRID) [PMID 26496610, 36931259]; NHSL1 (IntAct/BioGRID) [PMID 28514442, 33961781, 36931259]; NHSL2 (IntAct/BioGRID) [PMID 32296183]; NHSL3 (IntAct/BioGRID) [PMID 36931259]; NIN (IntAct/BioGRID) [PMID 26638075]; NINL (BioGRID) [PMID 26485645]; NKD2 (IntAct/BioGRID) [PMID 36931259]; NKTR (IntAct/BioGRID) [PMID 28514442, 33961781].
YWHAH interacts with NOLC1 (IntAct/BioGRID) [PMID 36931259]; NOS1AP (IntAct/BioGRID) [PMID 26496610, 36931259]; NOTCH2 (IntAct/BioGRID) [PMID 36931259]; NR3C1 (BioGRID/HPRD) [PMID 9079630]; NR3C2 (IntAct/BioGRID) [PMID 36931259]; NRIP1 (IntAct/HPRD) [PMID 11266503]; NSD3 (IntAct/BioGRID) [PMID 36931259]; NSMCE2 (IntAct/BioGRID) [PMID 36931259]; NSUN4 (IntAct/BioGRID) [PMID 26496610]; NTRK1 (BioGRID) [PMID 25921289]; NUAK1 (IntAct/BioGRID) [PMID 32707033, 36736316]; NUAK2 (BioGRID) [PMID 36736316]; NUB1 (IntAct/BioGRID) [PMID 36931259]; NUMB (IntAct/BioGRID) [PMID 36931259]; NUMBL (IntAct/BioGRID) [PMID 28514442, 33961781, 35271311, 36931259]; NUP62 (IntAct/BioGRID) [PMID 36931259]; OARD1 (IntAct/BioGRID) [PMID 26496610]; OFD1 (IntAct/BioGRID) [PMID 36931259]; OGT (IntAct/BioGRID) [PMID 27705803, 35271311]; OPTN (IntAct/BioGRID) [PMID 21903422, 36931259]; OSBPL10 (IntAct/BioGRID) [PMID 36931259]; OSBPL3 (IntAct/BioGRID) [PMID 17979178, 28514442, 33961781, 35271311, 36931259]; OSBPL5 (IntAct/BioGRID) [PMID 26496610]; OSBPL6 (IntAct/BioGRID) [PMID 28514442, 33961781, 36931259]; OSBPL8 (IntAct/BioGRID) [PMID 36931259].
YWHAH interacts with OTOG (IntAct/BioGRID) [PMID 36931259]; OTUD7A (IntAct/BioGRID) [PMID 36931259]; P2RY6 (IntAct/BioGRID) [PMID 30833792]; PABIR1 (IntAct/BioGRID) [PMID 28514442, 33961781, 36931259]; PABIR2 (IntAct/BioGRID) [PMID 28514442, 33961781, 36931259]; PACS1 (IntAct/BioGRID) [PMID 28514442, 33961781]; PACS2 (IntAct/BioGRID) [PMID 28514442, 33961781]; PAFAH1B1 (BioGRID) [PMID 22863883, 35271311]; PAK2 (BioGRID) [PMID 22863883]; PAK4 (IntAct/BioGRID) [PMID 17979178, 28514442, 32707033, 33961781, 35271311, 36931259]; PAK5 (IntAct/BioGRID) [PMID 32707033]; PAK6 (IntAct/BioGRID) [PMID 32707033]; PALLD (IntAct/BioGRID) [PMID 36931259]; PAN3 (IntAct/BioGRID) [PMID 36931259]; PANK2 (IntAct/BioGRID) [PMID 28514442, 33961781, 36931259]; PANK3 (IntAct/BioGRID) [PMID 36931259]; PARD3 (IntAct/BioGRID/HPRD) [PMID 14676191, 17979178, 26496610, 28514442, 33961781, 35271311 and 1 more]; PARD3B (IntAct/BioGRID) [PMID 36931259]; PARD6A (IntAct/BioGRID/HPRD) [PMID 14676191]; PARD6B (IntAct/BioGRID/HPRD) [PMID 14676191, 26496610]; PARD6G (IntAct/BioGRID) [PMID 14676191]; PARP8 (IntAct/BioGRID) [PMID 28514442, 33961781, 36931259]; PATJ (IntAct/BioGRID) [PMID 36931259]; PCM1 (IntAct/BioGRID) [PMID 36931259]; PCNT (IntAct) [PMID 35914814].
YWHAH interacts with PCYT2 (BioGRID) [PMID 22863883]; PDCD4 (BioGRID) [PMID 35831314]; PDCD6IP (IntAct/BioGRID) [PMID 36931259]; PDCL (IntAct/BioGRID) [PMID 36931259]; PDE3B (IntAct/BioGRID) [PMID 36931259]; PDE6D (DIP) [PMID 26455799]; PDIA4 (BioGRID) [PMID 22863883]; PDPK1 (IntAct/BioGRID/HPRD) [PMID 12177059, 31980649, 36503900, 36736316]; PDZD11 (IntAct) [PMID 17979178]; PEAK1 (IntAct/BioGRID) [PMID 28514442, 33961781, 36931259]; PFDN2 (BioGRID) [PMID 35831314]; PFKFB2 (IntAct/BioGRID) [PMID 17979178, 28514442, 33961781, 35271311, 36931259]; PFKFB3 (IntAct/BioGRID) [PMID 28514442, 33961781]; PFKFB4 (IntAct/BioGRID) [PMID 28514442, 33961781]; PHACTR2 (IntAct/BioGRID) [PMID 28514442, 33961781, 36931259]; PHACTR4 (IntAct/BioGRID) [PMID 28514442, 33961781, 36931259]; PHF3 (IntAct/BioGRID) [PMID 28514442, 33961781, 36931259]; PHLDB1 (IntAct/BioGRID) [PMID 36931259]; PHLDB2 (IntAct/BioGRID) [PMID 28514442, 33961781, 36931259]; PI4KA (IntAct/BioGRID) [PMID 36931259]; PI4KB (IntAct/BioGRID) [PMID 28514442, 33961781, 35271311, 36931259]; PIAS2 (BIND) [PMID 15580267]; PIBF1 (IntAct/BioGRID) [PMID 36931259]; PIK3C2A (IntAct/BioGRID) [PMID 33961781, 36931259]; PIK3C2B (IntAct/BioGRID) [PMID 28514442, 33961781, 36931259].
YWHAH interacts with PIK3C3 (IntAct/BioGRID) [PMID 28514442, 33961781]; PIK3CA (BioGRID) [PMID 11969417]; PIK3R4 (IntAct/BioGRID) [PMID 36931259]; PITPNC1 (IntAct/BioGRID) [PMID 26977884, 36931259]; PJA2 (IntAct/BioGRID) [PMID 36931259]; PKHD1 (BioGRID/HPRD) [PMID 14676191, 26496610, 33961781, 35271311, 36931259]; PKP2 (IntAct/BioGRID) [PMID 17979178, 28514442, 33961781, 36931259]; PLCH1 (IntAct/BioGRID) [PMID 28514442, 33961781, 35271311, 36931259]; PLEC (IntAct/BioGRID) [PMID 36931259]; PLEKHA1 (IntAct/BioGRID) [PMID 36931259]; PLEKHA2 (IntAct/BioGRID) [PMID 19786618, 28514442, 33961781, 36931259]; PLEKHA3 (IntAct/BioGRID) [PMID 28514442, 33961781, 36931259]; PLEKHA4 (BioGRID) [PMID 31091453]; PLEKHA5 (IntAct/BioGRID) [PMID 28514442, 33961781, 35271311, 36931259]; PLEKHA7 (IntAct/BioGRID) [PMID 28514442, 33961781, 36931259]; PLEKHG1 (IntAct/BioGRID) [PMID 36931259]; PLEKHG2 (IntAct/BioGRID) [PMID 28514442, 33961781, 36931259]; PLEKHG3 (IntAct/BioGRID) [PMID 28514442, 33961781, 36931259]; PLEKHG5 (IntAct/BioGRID) [PMID 28514442, 33961781]; PLEKHM3 (IntAct/BioGRID) [PMID 28514442, 33961781, 36931259]; PLK1 (IntAct/BioGRID) [PMID 36931259]; PLK4 (IntAct/BioGRID) [PMID 28514442, 33961781]; PNMA1 (HPRD) [PMID 14676191]; PNMA2 (HPRD) [PMID 14676191]; PNN (BioGRID) [PMID 33961781].
YWHAH interacts with POLA2 (BioGRID) [PMID 35831314]; POLR1F (IntAct/BioGRID) [PMID 36931259]; POLR2A (BIND) [PMID 15899964, 16009131]; POTEF (IntAct/BioGRID) [PMID 36931259]; PPFIA1 (IntAct/BioGRID) [PMID 28514442, 33961781, 36931259]; PPFIBP1 (IntAct/BioGRID) [PMID 28514442, 33961781, 35271311, 36931259]; PPFIBP2 (IntAct/BioGRID) [PMID 28514442, 33961781]; PPHLN1 (IntAct/BioGRID) [PMID 28514442, 33961781]; PPIL2 (IntAct/BioGRID) [PMID 28514442, 33961781]; PPIP5K2 (IntAct/BioGRID) [PMID 28514442, 33961781]; PPM1H (IntAct/BioGRID) [PMID 27880917, 28514442, 33961781, 36931259]; PPP1CA (IntAct/DIP/BioGRID) [PMID 22863883, 25751139, 36931259]; PPP1R12A (IntAct/BioGRID) [PMID 28514442, 33961781, 36931259]; PPP1R12C (IntAct/BioGRID) [PMID 36931259]; PPP1R3D (IntAct/BioGRID) [PMID 28514442, 33961781]; PPP1R3E (IntAct/BioGRID) [PMID 36931259]; PPP2CB (HPRD) [PMID 14676191]; PPP2R1A (HPRD) [PMID 14676191]; PPP4R4 (IntAct/BioGRID) [PMID 36931259]; PRAG1 (IntAct/BioGRID) [PMID 28514442, 33961781]; PRICKLE3 (IntAct/BioGRID) [PMID 28514442, 33961781]; PRKAA1 (DIP/BioGRID) [PMID 25751139, 36736316]; PRKAA2 (BioGRID) [PMID 36736316]; PRKAG1 (DIP) [PMID 25751139]; PRKCI (BIND/IntAct/BioGRID/HPRD) [PMID 14676191, 17979178, 36931259].
YWHAH interacts with PRKCZ (BioGRID) [PMID 10620507]; PRKD1 (IntAct/BioGRID) [PMID 31980649]; PRKD2 (IntAct/BioGRID) [PMID 17962809, 28514442, 33961781]; PRKN (IntAct/BioGRID/HPRD) [PMID 16096643, 32814053, 35256949, 35509820]; PRMT1 (BioGRID) [PMID 34728620]; PROSER2 (IntAct/BioGRID) [PMID 36931259]; PRR5 (IntAct/BioGRID) [PMID 28514442, 33961781, 36931259]; PRRC1 (IntAct/BioGRID) [PMID 36931259]; PRRC2C (IntAct/BioGRID) [PMID 36931259]; PSD3 (IntAct/BioGRID) [PMID 28514442, 33961781, 36931259]; PSMC2 (BioGRID) [PMID 35831314]; PSMC3 (BioGRID) [PMID 35831314]; PSMD2 (BioGRID) [PMID 35831314]; PSMD7 (IntAct/BioGRID) [PMID 36931259]; PSME3IP1 (IntAct/BioGRID) [PMID 26496610]; PTBP3 (IntAct) [PMID 22575643]; PTH1R (IntAct/HPRD) [PMID 12595070]; PTMA (BioGRID) [PMID 22863883]; PTOV1 (IntAct/BioGRID) [PMID 26496610, 34654719, 36931259]; PTPDC1 (BioGRID) [PMID 27432908]; PTPN13 (IntAct/BioGRID) [PMID 28514442, 33961781, 36931259]; PTPN14 (IntAct/DIP/BioGRID) [PMID 17979178, 25751139, 27432908, 28514442, 33961781, 36931259]; PTPN21 (IntAct/BioGRID) [PMID 36931259]; PTPN3 (IntAct/BioGRID) [PMID 27432908, 27880917, 28330616, 28514442, 28675297, 33961781 and 1 more]; PTPN4 (IntAct/BioGRID) [PMID 27432908, 27880917, 28330616, 28675297].
YWHAH interacts with PUM1 (IntAct/BioGRID) [PMID 36931259]; PURA (BioGRID) [PMID 35831314]; PYHIN1 (IntAct/BioGRID) [PMID 25665578]; R3HDM1 (IntAct/BioGRID) [PMID 28514442, 33961781, 35271311, 36931259]; R3HDM2 (IntAct/BioGRID) [PMID 28514442, 33961781, 35271311]; RAB11FIP1 (IntAct/BioGRID) [PMID 17979178, 28514442, 33961781, 36931259]; RAB11FIP2 (IntAct/BioGRID) [PMID 17979178, 28514442, 33961781, 35271311, 36931259]; RAB11FIP5 (IntAct/BioGRID) [PMID 36931259]; RAB21 (IntAct/BioGRID) [PMID 36931259]; RAB3GAP2 (IntAct/BioGRID) [PMID 36931259]; RABEP1 (IntAct/BioGRID) [PMID 17979178, 28514442, 33961781, 36931259]; RABGAP1L (IntAct/BioGRID) [PMID 36931259]; RABGEF1 (IntAct/BioGRID) [PMID 28514442, 33961781, 36931259]; RACGAP1 (IntAct/BioGRID) [PMID 28514442, 33961781, 35271311, 36931259]; RADIL (IntAct/BioGRID) [PMID 36931259]; RAE1 (IntAct/BioGRID) [PMID 26496610]; RAF1 (IntAct/BioGRID/HPRD) [PMID 8702721, 10620507, 11697890, 11969417, 16041367, 16093354 and 10 more]; RAI14 (IntAct/BioGRID) [PMID 28514442, 33961781, 35271311, 36931259]; RALGAPA1 (IntAct/BioGRID) [PMID 36931259]; RALGAPB (IntAct/BioGRID) [PMID 36931259]; RALGPS2 (IntAct/BioGRID) [PMID 28514442, 33961781, 35271311, 36931259]; RAMP3 (HPRD) [PMID 14676191]; RANBP3 (IntAct/BioGRID) [PMID 36931259]; RAP1GAP (IntAct/BioGRID) [PMID 36931259]; RAPGEF2 (IntAct/BioGRID) [PMID 35271311, 36931259].
YWHAH interacts with RAPGEF6 (IntAct/BioGRID) [PMID 35271311, 36931259]; RASAL2 (IntAct/BioGRID) [PMID 28514442, 33961781, 35271311, 36931259]; RASSF2 (IntAct/BioGRID) [PMID 24255178, 24366813, 36931259]; RASSF7 (IntAct/BioGRID) [PMID 36931259]; RASSF8 (IntAct/BioGRID) [PMID 14676191, 17979178, 26496610, 28514442, 33961781, 36931259]; RB1CC1 (IntAct/BioGRID) [PMID 28514442, 33961781, 35271311]; RBL2 (BIND) [PMID 15525513]; RBM14 (IntAct/BioGRID) [PMID 36931259]; RBM15 (IntAct/BioGRID) [PMID 36931259]; RBM15B (IntAct/BioGRID) [PMID 28514442, 33961781]; RBM7 (IntAct/BioGRID) [PMID 26496610, 28514442, 33961781, 36931259]; RBSN (IntAct/BioGRID) [PMID 36931259]; RECQL4 (BioGRID) [PMID 29229926]; REEP1 (IntAct) [PMID 17979178]; REEP2 (IntAct/BioGRID) [PMID 36931259]; REEP3 (IntAct/BioGRID) [PMID 28514442, 33961781, 35271311, 36931259]; REEP4 (IntAct/BioGRID) [PMID 26496610, 28514442, 33961781, 35271311, 36931259]; RELA (BIND) [PMID 14527995]; REM1 (BioGRID/HPRD) [PMID 10441394]; REPS2 (IntAct) [PMID 18647389]; RESF1 (IntAct/BioGRID) [PMID 36931259]; RET (BioGRID) [PMID 36931259]; RFX7 (IntAct/BioGRID) [PMID 28514442, 33961781, 36931259]; RGL2 (IntAct/BioGRID) [PMID 36931259]; RGS12 (IntAct/BioGRID) [PMID 36931259].
YWHAH interacts with RHBDF2 (IntAct/BioGRID) [PMID 28514442, 33961781]; RHOJ (BioGRID) [PMID 31871319]; RHPN2 (IntAct/BioGRID) [PMID 28514442, 33961781]; RICTOR (IntAct/BioGRID) [PMID 28514442, 33961781, 35271311, 36931259]; RIMKLA (IntAct/BioGRID) [PMID 36931259]; RIMS1 (BioGRID/HPRD) [PMID 12871946]; RIMS2 (BioGRID/HPRD) [PMID 12871946]; RIN1 (IntAct/BioGRID) [PMID 28514442, 31980649, 33961781]; RIN3 (IntAct/BioGRID) [PMID 32552912]; RIPK2 (IntAct/BioGRID) [PMID 32707033]; RIPK4 (IntAct/BioGRID) [PMID 26972000, 28514442, 33961781]; RMDN3 (BioGRID) [PMID 32877691]; RND3 (IntAct) [PMID 23622247]; RNF10 (IntAct/BioGRID) [PMID 36931259]; RNF115 (BioGRID) [PMID 35343654]; RNF41 (HPRD) [PMID 14676191]; RNF5 (BioGRID) [PMID 32614325]; RNPEP (BioGRID) [PMID 35271311]; ROR2 (IntAct/BioGRID) [PMID 36931259]; RPGRIP1L (IntAct/BioGRID) [PMID 26638075]; RPH3A (BioGRID/HPRD) [PMID 12871946]; RPL23 (DIP) [PMID 26455799]; RPL27 (IntAct/BioGRID) [PMID 36931259]; RPS14 (BioGRID) [PMID 35831314]; RPS27 (BioGRID) [PMID 36931259].
YWHAH interacts with RPS27A (DIP) [PMID 26455799]; RPS6KA1 (BioGRID) [PMID 36736316]; RPS6KA3 (BioGRID) [PMID 36736316]; RPS6KA4 (BioGRID) [PMID 36736316]; RPS6KB2 (BioGRID) [PMID 25324306]; RPTOR (IntAct/BioGRID) [PMID 36931259]; RRAS2 (BioGRID) [PMID 35271311]; RRM2 (IntAct/BioGRID) [PMID 36931259]; RTCB (IntAct/BioGRID) [PMID 36931259]; RTKN (IntAct/BioGRID) [PMID 36931259]; RUBCN (IntAct/BioGRID) [PMID 28514442, 33961781]; RUSC2 (IntAct/BioGRID) [PMID 26496610, 36931259]; SAMD11 (IntAct/BioGRID) [PMID 36931259]; SAMD4A (IntAct/BioGRID) [PMID 28514442, 30833792, 33961781, 36931259]; SAMD4B (IntAct/BioGRID) [PMID 28514442, 33961781, 35271311, 36931259]; SAMSN1 (BioGRID) [PMID 20478393]; SASH1 (IntAct/BioGRID) [PMID 28514442, 33961781, 36931259]; SAV1 (IntAct/BioGRID) [PMID 24255178]; SBF1 (IntAct/BioGRID) [PMID 36931259]; SCRIB (IntAct/BioGRID) [PMID 36931259]; SEC16A (IntAct/BioGRID) [PMID 36931259]; SEC23B (IntAct/BioGRID) [PMID 36931259]; SEC24A (IntAct/BioGRID) [PMID 36931259]; SEC24B (IntAct/BioGRID) [PMID 36931259]; SERPINH1 (IntAct/BioGRID) [PMID 36931259].
YWHAH interacts with SETX (IntAct/BioGRID) [PMID 36931259]; SFN (IntAct/BioGRID) [PMID 28514442, 33961781, 36931259]; SFSWAP (BioGRID) [PMID 35831314]; SH3BP4 (IntAct/BioGRID) [PMID 28514442, 33761321, 33961781, 35271311, 36931259]; SH3BP5L (IntAct/BioGRID) [PMID 28514442, 33961781]; SH3D19 (IntAct/BioGRID) [PMID 36931259]; SH3GL1 (IntAct/BioGRID) [PMID 36931259]; SH3PXD2A (IntAct/BioGRID) [PMID 28514442, 33961781, 35271311, 36931259]; SH3PXD2B (IntAct/BioGRID) [PMID 36931259]; SH3RF1 (IntAct/BioGRID) [PMID 36931259]; SH3RF3 (IntAct/BioGRID) [PMID 36931259]; SHCBP1 (IntAct/BioGRID) [PMID 28514442, 33961781, 35271311]; SHKBP1 (IntAct/BioGRID) [PMID 28514442, 33961781, 36931259]; SHROOM1 (IntAct/BioGRID) [PMID 28514442, 33961781]; SHROOM2 (IntAct) [PMID 17979178]; SHROOM3 (IntAct/BioGRID) [PMID 28514442, 33961781, 35271311, 36931259]; SHTN1 (IntAct/BioGRID) [PMID 36931259]; SIK1 (IntAct/BioGRID) [PMID 32707033]; SIK2 (IntAct/BioGRID) [PMID 36931259]; SIK3 (IntAct/BioGRID) [PMID 22588126, 28514442, 33961781, 36931259]; SIPA1 (IntAct/BioGRID) [PMID 28514442, 33961781]; SIPA1L1 (IntAct/BioGRID) [PMID 28514442, 33961781, 36931259]; SIPA1L2 (IntAct/BioGRID) [PMID 28514442, 33961781, 35271311, 36931259]; SIPA1L3 (IntAct/BioGRID) [PMID 28514442, 33961781, 36931259]; SKA3 (IntAct/BioGRID) [PMID 36931259].
YWHAH interacts with SLAIN1 (IntAct/BioGRID) [PMID 28514442, 33961781]; SLAIN2 (IntAct/BioGRID) [PMID 28514442, 33961781, 36931259]; SLC12A2 (IntAct/BioGRID) [PMID 36931259]; SLC16A1 (IntAct/BioGRID) [PMID 36931259]; SLC16A11 (IntAct) [PMID 28666119]; SLC1A5 (IntAct/BioGRID) [PMID 36931259]; SLC25A1 (IntAct/BioGRID) [PMID 36931259]; SLC25A6 (IntAct) [PMID 17979178]; SLC38A2 (IntAct/BioGRID) [PMID 36931259]; SLC4A7 (IntAct/BioGRID) [PMID 28514442, 33961781, 36931259]; SLF2 (IntAct/BioGRID) [PMID 36931259]; SLX9 (BioGRID) [PMID 35271311]; SMAP2 (IntAct/BioGRID) [PMID 36931259]; SMARCA4 (HPRD) [PMID 14676191]; SMTNL2 (IntAct/BioGRID) [PMID 28514442, 33961781]; SNCA (IntAct/HPRD) [PMID 16096643, 24895406, 32814053]; SNCAIP (BioGRID) [PMID 16096643]; SNRPD2 (BioGRID) [PMID 22863883]; SNRPE (BioGRID) [PMID 11969417]; SNX2 (IntAct/BioGRID) [PMID 36931259]; SNX33 (BioGRID) [PMID 33961781]; SOCS6 (BioGRID) [PMID 28883622]; SORBS1 (IntAct/BioGRID) [PMID 28514442, 33961781, 36931259]; SORBS2 (IntAct/BioGRID) [PMID 36931259]; SP1 (BIND) [PMID 14980218].
YWHAH interacts with SPAST (IntAct/BioGRID) [PMID 36931259]; SPATA13 (IntAct/BioGRID) [PMID 28514442, 33961781]; SPATA18 (IntAct/BioGRID) [PMID 28514442, 33961781, 36931259]; SPECC1 (IntAct/BioGRID) [PMID 36931259]; SPECC1L (IntAct/BioGRID) [PMID 28514442, 33961781]; SPEG (IntAct/BioGRID) [PMID 28514442, 33961781]; SPG11 (IntAct) [PMID 36096339]; SPIRE1 (IntAct/BioGRID) [PMID 28514442, 33961781, 36931259]; SPIRE2 (IntAct/BioGRID) [PMID 28514442, 33961781, 36931259]; SPRYD3 (IntAct/BioGRID) [PMID 26496610, 28514442, 33961781]; SPTAN1 (IntAct/BioGRID) [PMID 36931259]; SPTBN1 (IntAct/BioGRID) [PMID 36931259]; SQSTM1 (IntAct/BioGRID) [PMID 36931259]; SRC (HPRD) [PMID 8702721]; SRGAP1 (IntAct/BioGRID) [PMID 28514442, 33961781, 36931259]; SRGAP2 (IntAct/BioGRID) [PMID 17979178, 28514442, 33961781, 35271311, 36931259]; SRRM1 (IntAct/BioGRID) [PMID 36931259]; SRRM2 (IntAct/BioGRID) [PMID 26496610, 28514442, 33961781, 36931259]; SRRT (IntAct/BioGRID) [PMID 36931259]; SRSF1 (IntAct/BioGRID) [PMID 28514442, 33961781]; SRSF10 (IntAct/BioGRID) [PMID 28514442, 33961781, 36931259]; SRSF12 (IntAct/BioGRID) [PMID 28514442, 33961781]; SRSF8 (IntAct/BioGRID) [PMID 26496610, 28514442, 33961781]; SSH1 (BioGRID) [PMID 27432908, 28675297]; SSH2 (IntAct/BioGRID) [PMID 36931259].
YWHAH interacts with SSRP1 (IntAct/BioGRID) [PMID 36931259]; SSTR4 (IntAct) [PMID 26617989]; SSX2IP (IntAct/BioGRID) [PMID 28514442, 33961781, 36931259]; STAM2 (IntAct/BioGRID) [PMID 36931259]; STARD9 (IntAct/BioGRID) [PMID 36931259]; STIL (IntAct/BioGRID) [PMID 36931259]; STIM1 (IntAct/BioGRID) [PMID 36931259]; STIM2 (IntAct/BioGRID) [PMID 36931259]; STK11 (IntAct) [PMID 22575644]; STK3 (IntAct/BioGRID) [PMID 36736316, 36931259]; STK4 (IntAct/BioGRID) [PMID 36736316, 36931259]; STOX2 (IntAct/BioGRID) [PMID 36931259]; STX5 (IntAct/BioGRID) [PMID 36931259]; STXBP4 (IntAct/BioGRID) [PMID 36931259]; SUB1 (IntAct/BioGRID) [PMID 36931259]; SUCO (IntAct/BioGRID) [PMID 28514442, 33961781]; SUPT4H1 (IntAct/BioGRID) [PMID 36931259]; SVIL (IntAct/BioGRID) [PMID 36931259]; SYDE1 (IntAct/BioGRID) [PMID 36931259]; SYDE2 (IntAct/BioGRID) [PMID 28514442, 33961781, 36931259]; SYNE1 (BioGRID) [PMID 36931259]; SYNE2 (IntAct/BioGRID) [PMID 36931259]; SYNJ1 (IntAct/BioGRID) [PMID 36931259]; SYNJ2 (IntAct/BioGRID) [PMID 28514442, 33961781, 36931259]; SYNRG (IntAct/BioGRID) [PMID 36931259].
YWHAH interacts with TAB1 (IntAct/BioGRID) [PMID 36931259]; TAB2 (IntAct/BioGRID) [PMID 28514442, 33961781, 36931259]; TAB3 (IntAct/BioGRID) [PMID 28514442, 33961781, 36931259]; TAF1 (BIND) [PMID 12808131, 15899964]; TANC1 (IntAct/BioGRID) [PMID 36931259]; TANC2 (IntAct/BioGRID) [PMID 28514442, 33961781, 36931259]; TAOK1 (IntAct/BioGRID) [PMID 28514442, 33961781]; TBC1D1 (IntAct/BioGRID) [PMID 17979178, 28514442, 33961781, 35271311, 36931259]; TBC1D10B (IntAct/BioGRID) [PMID 36931259]; TBC1D22B (IntAct/BioGRID) [PMID 28514442, 33961781, 36931259]; TBC1D25 (IntAct/BioGRID) [PMID 28514442, 33961781]; TBC1D4 (IntAct/BioGRID) [PMID 17979178, 28514442, 33961781, 35271311, 36931259]; TBC1D5 (IntAct/BioGRID) [PMID 36931259]; TBC1D7 (IntAct/BioGRID) [PMID 28514442, 33961781]; TBCB (BioGRID) [PMID 22863883]; TBK1 (BioGRID) [PMID 37506885]; TCERG1 (IntAct/BioGRID) [PMID 36931259]; TCF20 (IntAct/BioGRID) [PMID 28514442, 33961781, 36931259]; TEAD1 (DIP) [PMID 25751139]; TEAD2 (DIP) [PMID 25751139]; TEAD3 (DIP) [PMID 25751139]; TESK1 (IntAct/BioGRID) [PMID 32707033]; TESK2 (IntAct/BioGRID) [PMID 28514442, 32707033, 33961781, 36931259]; TESPA1 (IntAct/BioGRID) [PMID 28514442]; TET1 (IntAct/BioGRID) [PMID 36931259].
YWHAH interacts with TET2 (IntAct/BioGRID) [PMID 23353889, 35271311, 36931259]; TEX2 (IntAct/BioGRID) [PMID 36931259]; TFAM (BioGRID) [PMID 35831314]; TFB1M (IntAct/BioGRID) [PMID 26496610]; TFEB (IntAct/BioGRID) [PMID 28514442, 33961781]; THRA (HPRD) [PMID 11266503]; TIAM1 (IntAct/BioGRID) [PMID 17979178, 28514442, 33961781, 35271311, 36931259]; TICRR (BioGRID) [PMID 35271311]; TJP1 (IntAct/BioGRID) [PMID 36931259]; TJP2 (IntAct/BioGRID) [PMID 28514442, 33961781, 36931259]; TLX2 (BioGRID/HPRD) [PMID 9738002]; TMCC1 (IntAct/BioGRID) [PMID 36931259]; TMCC3 (IntAct/BioGRID) [PMID 36931259]; TMEM102 (IntAct/BioGRID) [PMID 36931259]; TMEM17 (IntAct/BioGRID) [PMID 26638075]; TNFAIP3 (IntAct/BioGRID/HPRD) [PMID 8702721, 9299557, 19615732, 36931259]; TNIP3 (IntAct) [PMID 19615732]; TNK1 (IntAct/BioGRID) [PMID 25852190, 32707033]; TNKS1BP1 (IntAct/BioGRID) [PMID 36931259]; TNS2 (IntAct/BioGRID) [PMID 27880917]; TNS3 (IntAct/BioGRID) [PMID 36931259]; TP53 (BIND) [PMID 14980218]; TP53BP2 (IntAct/DIP/BioGRID) [PMID 17979178, 25751139, 26496610, 28514442, 33961781, 36931259]; TPD52L1 (IntAct/BioGRID) [PMID 36931259]; TPH1 (HPRD) [PMID 7499362].
YWHAH interacts with TRAK1 (IntAct/BioGRID) [PMID 36931259]; TRAPPC1 (BioGRID) [PMID 35271311]; TRAPPC10 (IntAct/BioGRID) [PMID 28514442, 33961781]; TRAPPC11 (BioGRID) [PMID 35271311]; TRAPPC14 (IntAct/BioGRID) [PMID 36931259]; TRAPPC2 (BioGRID) [PMID 35271311]; TRAPPC2B (BioGRID) [PMID 35271311]; TRAPPC9 (IntAct/BioGRID) [PMID 28514442, 33961781, 36931259]; TRIM32 (BioGRID) [PMID 23444366, 28052117]; TRIM67 (BioGRID) [PMID 36215168]; TRIO (IntAct/BioGRID) [PMID 36931259]; TRIP11 (IntAct/BioGRID) [PMID 17979178, 28514442, 33961781, 36931259]; TRIP12 (IntAct/BioGRID) [PMID 36931259]; TRIP6 (IntAct/BioGRID) [PMID 36931259]; TRPM7 (IntAct/BioGRID) [PMID 36931259]; TSC1 (BIND/IntAct/BioGRID/HPRD) [PMID 12176984, 17979178, 28514442, 33961781, 35271311]; TSC2 (BIND/IntAct/BioGRID/HPRD) [PMID 12176984, 12438239, 17979178, 28514442, 33961781, 35271311 and 1 more]; TSC22D4 (IntAct/BioGRID) [PMID 36931259]; TTC28 (IntAct/BioGRID) [PMID 28514442, 33961781, 36931259]; TTK (IntAct/BioGRID) [PMID 36931259]; TTLL7 (IntAct/BioGRID) [PMID 28514442, 33961781]; TUBA1A (IntAct) [PMID 27291054]; TUBB3 (IntAct) [PMID 27291054]; TUBG1 (IntAct/BioGRID) [PMID 14676191]; TWNK (IntAct/BioGRID) [PMID 26496610].
YWHAH interacts with UACA (IntAct/BioGRID) [PMID 28514442, 33961781]; UAP1 (IntAct/BioGRID) [PMID 36931259]; UBA1 (BioGRID) [PMID 31536960]; UBA52 (DIP) [PMID 26455799]; UBAP2 (IntAct/BioGRID) [PMID 36931259]; UBB (DIP) [PMID 26455799]; UBC (DIP) [PMID 26455799]; UBE2M (BioGRID) [PMID 28581483]; UBE2R2 (BioGRID) [PMID 22863883]; UBE3A (BioGRID) [PMID 35831314]; UBFD1 (BioGRID) [PMID 22863883]; ULK2 (IntAct) [PMID 20562859]; UNC119 (IntAct/DIP/BioGRID) [PMID 26455799, 36931259]; UNC119B (DIP) [PMID 26455799]; UNC45A (IntAct/BioGRID) [PMID 35831314, 36931259]; USP12 (IntAct/BioGRID) [PMID 28514442, 33961781]; USP21 (IntAct/BioGRID) [PMID 28514442, 33961781]; USP22 (IntAct/BioGRID) [PMID 36931259]; USP31 (IntAct/BioGRID) [PMID 36931259]; USP4 (BioGRID) [PMID 22706160]; USP43 (IntAct/BioGRID) [PMID 19615732, 28514442, 33961781, 36931259]; USP46 (IntAct/BioGRID) [PMID 19615732]; USP53 (IntAct/BioGRID) [PMID 36931259]; USP54 (IntAct/BioGRID) [PMID 28514442, 33961781, 35271311, 36931259]; USP6NL (IntAct/BioGRID) [PMID 36931259].
YWHAH interacts with USP7 (HPRD) [PMID 14676191]; USP8 (IntAct/BioGRID) [PMID 17979178, 28514442, 33961781, 36931259]; USP9X (HPRD) [PMID 14676191]; UTRN (BioGRID) [PMID 35831314]; UVRAG (IntAct/BioGRID) [PMID 28514442, 33961781, 36931259]; VAMP8 (IntAct) [PMID 17979178]; VAPA (BioGRID) [PMID 35271311]; VAPB (BioGRID) [PMID 35271311]; VASH2 (IntAct/BioGRID) [PMID 28514442, 33961781]; VCL (BioGRID) [PMID 22863883]; VCP (BioGRID) [PMID 23383273]; VCPIP1 (IntAct/BioGRID) [PMID 36931259]; VIM (IntAct/BioGRID) [PMID 36931259]; VIRMA (IntAct/BioGRID) [PMID 28514442, 33961781, 36931259]; VPS13D (IntAct/BioGRID) [PMID 28514442, 33961781, 36931259]; WASF1 (IntAct/BioGRID) [PMID 28514442, 33961781]; WASF2 (BioGRID) [PMID 35831314]; WBP2 (DIP) [PMID 25751139]; WDR20 (IntAct/BioGRID) [PMID 19615732, 28514442, 33961781]; WDR26 (IntAct/BioGRID) [PMID 36931259]; WDR37 (IntAct/BioGRID) [PMID 28514442, 33961781]; WDR62 (IntAct/BioGRID) [PMID 26496610, 28514442, 33961781, 35271311, 36931259]; WEE1 (IntAct/BioGRID) [PMID 28514442, 33961781, 36931259]; WNK1 (IntAct/BioGRID) [PMID 28514442, 33961781, 36931259]; WNK2 (IntAct/BioGRID) [PMID 28514442, 33961781].
YWHAH interacts with WNK3 (IntAct/BioGRID) [PMID 36931259]; WWC1 (IntAct/BioGRID) [PMID 24366813, 28514442, 33961781]; WWC2 (IntAct/BioGRID) [PMID 28514442, 33961781, 35271311, 36931259]; WWTR1 (IntAct/BioGRID) [PMID 28514442, 33961781, 36931259]; XPO1 (BioGRID) [PMID 22863883]; XRN1 (IntAct/BioGRID) [PMID 36931259]; YAF2 (BioGRID) [PMID 27684187]; YAP1 (IntAct/DIP/BioGRID) [PMID 24255178, 24366813, 25751139, 25796446, 26933062, 27684187 and 5 more]; YTHDF2 (IntAct/BioGRID) [PMID 36931259]; YWHAB (IntAct/DIP/BioGRID) [PMID 17979178, 24255178, 26344197, 26455799, 26496610, 28514442 and 3 more]; YWHAE (IntAct/DIP/BioGRID/HPRD) [PMID 7615088, 17979178, 20936779, 22863883, 25751139, 26344197 and 8 more]; YWHAG (IntAct/DIP/BioGRID/HPRD) [PMID 15324660, 17979178, 22863883, 26344197, 26455799, 26496610 and 5 more]; YWHAQ (IntAct/DIP/BioGRID) [PMID 17979178, 20618440, 22863883, 26455799, 26496610, 28514442 and 4 more]; YWHAZ (IntAct/DIP/BioGRID/HPRD) [PMID 14676191, 17979178, 20618440, 22863883, 26344197, 26455799 and 6 more]; ZBTB17 (IntAct) [PMID 15580267]; ZBTB21 (IntAct/BioGRID) [PMID 28514442, 33961781, 35271311, 36931259]; ZC3H13 (IntAct/BioGRID) [PMID 28514442, 33961781]; ZC3H14 (IntAct/BioGRID) [PMID 26496610]; ZC3HAV1 (IntAct/BioGRID) [PMID 36931259]; ZCCHC14 (IntAct/BioGRID) [PMID 36931259]; ZCCHC8 (IntAct/BioGRID) [PMID 28514442, 36931259]; ZFP36 (BioGRID/HPRD) [PMID 11886850]; ZFP36L1 (IntAct/BioGRID) [PMID 36931259]; ZFP36L2 (IntAct/BioGRID) [PMID 17979178, 28514442, 29449217, 33961781, 36931259]; ZNF106 (IntAct/BioGRID) [PMID 36931259].
YWHAH interacts with ZNF146 (IntAct/BioGRID) [PMID 36931259]; ZNF286B (IntAct/BioGRID) [PMID 36931259]; ZNF326 (IntAct/BioGRID) [PMID 36931259]; ZNF395 (IntAct/BioGRID) [PMID 28514442, 33961781]; ZNF629 (IntAct/BioGRID) [PMID 36931259]; ZNF638 (IntAct/BioGRID) [PMID 28514442, 33961781, 35271311]; ZNRF2 (IntAct/BioGRID) [PMID 36931259]; ZRANB1 (BioGRID) [PMID 35944360].
YWHAH is in a complex with CDC37 (CORUM) [PMID 14743216]; HSP90AA1 (CORUM) [PMID 14743216]; HSP90AB1 (CORUM) [PMID 14743216]; HSPA4 (CORUM) [PMID 14743216]; MAP2K5 (CORUM) [PMID 14743216]; MAP3K3 (CORUM) [PMID 14743216]; MARK2 (CORUM) [PMID 14743216]; PDRG1 (CORUM) [PMID 14743216]; PFDN2 (CORUM) [PMID 14743216]; TRAF7 (CORUM) [PMID 14743216]; YWHAB (CORUM) [PMID 14743216]; YWHAE (CORUM) [PMID 14743216]; YWHAG (CORUM) [PMID 14743216]; YWHAQ (CORUM) [PMID 14743216]; YWHAZ (CORUM) [PMID 14743216].